# tRNA-guanosine(34) queuine transglycosylase activity

Organism: Rattus norvegicus
Source: Gene Ontology annotations
Aspect: molecular function
Evidence codes: IBA biological aspect of ancestor; IEA electronic annotation; ISO sequence orthology; ISS sequence or structural similarity; TAS traceable author statement

Catalysis of the reaction: guanosine34 in tRNA + queuine = guanine + queuosine34 in tRNA.

Genes annotated directly (3):
- Qng1 (Q-nucleotide N-glycosylase 1): enables, IEA
- Qtrt1 (queuine tRNA-ribosyltransferase catalytic subunit 1): enables, TAS PMID:6986171; IEA; ISS; IBA; 1 more
- Qtrt2 (queuine tRNA-ribosyltransferase accessory subunit 2): enables, IEA

Identifier: GO:0008479
Synonyms: eTGT; queuine tRNA-ribosyltransferase; queuine(34) transfer ribonucleate ribosyltransferase; tRNA-guanosine(34) queuine transglycosylase
Parent terms: is a pentosyltransferase activity; is a catalytic activity, acting on a tRNA
